Organism: Bos taurus
Source: Gene Ontology annotations
Aspect: biological process
Evidence codes: IEA electronic annotation; ISS sequence or structural similarity

Genes annotated directly (1):
- RNASEK (ribonuclease K): involved in, ISS

Genes annotated directly: involved in, IEA (4):
PIKFYVE, CAV2, TPCN2, EPS15

Further genes annotated to more specific terms (1):
SIGLEC1

GO term: receptor-mediated endocytosis of virus by host cell
Any receptor-mediated endocytosis that is involved in the uptake of a virus into a host cell; successive instances of virus endocytosis result in the accumulation of virus particles within the cell.
Identifier: GO:0019065
Synonyms: receptor mediated endocytosis by host of virus particle; receptor mediated endocytosis of virus by host; receptor mediated endocytosis of virus particle by host; receptor-mediated endocytosis of virus by host; viral receptor mediated endocytosis; virus receptor-mediated endocytosis by host
Parent terms: is a receptor-mediated endocytosis; is a endocytosis involved in viral entry into host cell; part of symbiont entry into host cell
Child terms with annotated genes: clathrin-dependent endocytosis of virus by host cell (1)
